# longitudinal intestinal visceral muscle fiber

Organism: Drosophila melanogaster
Source: Alliance of Genome Resources curated wild-type expression

Longitudinal fiber of the intestinal visceral muscle.

Genes expressed here (43):
- CG7655 (uncharacterized protein): (embryonic stage 13, RNA in situ); (embryonic stage 14, RNA in situ); 2 more
- Reg-5 (Rhythmically expressed gene 5): (embryonic stage 15, RNA in situ); (embryonic stage 14, RNA in situ); 2 more
- Non3 (Novel nucleolar protein 3): (embryonic stage 16, RNA in situ); (embryonic stage 14, RNA in situ); 2 more
- bab2 (bric a brac 2): (embryonic stage 13, RNA in situ); (embryonic stage 16, RNA in situ); 2 more
- Reg-2 (Rhythmically expressed gene 2): (embryonic stage 16, RNA in situ); (embryonic stage 13, RNA in situ); 2 more
- sing (singles bar): (embryonic stage 13, RNA in situ); (embryonic stage 14, RNA in situ); 2 more
- tey (teyrha-meyrha): (embryonic stage 16, RNA in situ); (embryonic stage 13, RNA in situ); 2 more
- CG13185 (uncharacterized protein): (embryonic stage 15, RNA in situ); (embryonic stage 13, RNA in situ); 2 more
- qm (quemao): (embryonic stage 13, RNA in situ); (embryonic stage 14, RNA in situ); 2 more
- Tasp1 (Taspase 1): (embryonic stage 15, RNA in situ); (embryonic stage 16, RNA in situ); 2 more
- Noc2 (Nucleolar complex protein 2): (embryonic stage 14, RNA in situ); (embryonic stage 13, RNA in situ); 2 more
- Noc1 (Nucleolar complex protein 1): (embryonic stage 14, RNA in situ); (embryonic stage 15, RNA in situ); 2 more
- CG4882 (uncharacterized protein): (embryonic stage 15, RNA in situ); (embryonic stage 16, RNA in situ); 2 more
- RhoGAP19D (Rho GTPase activating protein at 19D): (embryonic stage 13, RNA in situ); (embryonic stage 16, RNA in situ); 2 more
- CG14687 (uncharacterized protein): (embryonic stage 15, RNA in situ); (embryonic stage 14, RNA in situ); 2 more
- mew (multiple edematous wings): (embryonic stage 13, RNA in situ); (embryonic stage 15, RNA in situ); 2 more
- Cdep (Chondrocyte-derived ezrin-like domain containing protein): (embryonic stage 14, RNA in situ); (embryonic stage 15, RNA in situ); 2 more
- mbc (myoblast city): (embryonic stage 14, RNA in situ); (embryonic stage 15, RNA in situ); 2 more
- Pdp (Pyruvate dehydrogenase phosphatase): (embryonic stage 13, RNA in situ); (embryonic stage 14, RNA in situ); 2 more
- CG17124 (uncharacterized protein): (embryonic stage 16, RNA in situ); (embryonic stage 15, RNA in situ); 2 more
- Mp20 (Muscle protein 20): (embryonic stage 14, RNA in situ); (embryonic stage 13, RNA in situ); 2 more
- CG13506 (uncharacterized protein): (embryonic stage 16, RNA in situ); (embryonic stage 13, RNA in situ); 2 more
- CG9416 (uncharacterized protein): (embryonic stage 14, RNA in situ); (embryonic stage 16, RNA in situ); 2 more
- mib2 (mind bomb 2): (embryonic stage 16, RNA in situ); (embryonic stage 13, RNA in situ); 2 more
- HLH54F (HLH54F): (embryonic stage 15, RNA in situ); (embryonic stage 14, RNA in situ); 2 more
- CG5989 (uncharacterized protein): (embryonic stage 13, RNA in situ); (embryonic stage 15, RNA in situ); 2 more
- vn (vein): (adult stage, in situ reporter) PMID:21440535
- bin (biniou): (embryonic stage 16, RNA in situ); (embryonic stage 14, RNA in situ); 2 more
- meso18E (meso18E): (embryonic stage 13, RNA in situ); (embryonic stage 14, RNA in situ); 2 more
- sn (singed): (embryonic stage 16, RNA in situ); (embryonic stage 14, RNA in situ); 2 more
- Tsp (Thrombospondin): (embryonic stage 16, RNA in situ); (embryonic stage 14, RNA in situ); 2 more
- CG11771 (uncharacterized protein): (embryonic stage 15, RNA in situ); (embryonic stage 16, RNA in situ); 2 more
- Mccc2 (Methylcrotonoyl-CoA carboxylase 2): (embryonic stage 13, RNA in situ); (embryonic stage 14, RNA in situ); 2 more
- aos (argos): (embryonic stage 13, RNA in situ); (embryonic stage 14, RNA in situ); 2 more
- Mef2 (Myocyte enhancer factor 2): (embryonic stage 13, RNA in situ); (embryonic stage 16, RNA in situ); 2 more
- beat-IIa (beaten path IIa): (embryonic stage 13, RNA in situ); (embryonic stage 16, RNA in situ); 2 more
- Grip (Glutamate receptor interacting protein): (embryonic stage 15, RNA in situ); (embryonic stage 14, RNA in situ); 2 more
- Shal (Shaker cognate l): (embryonic stage 14, RNA in situ); (embryonic stage 13, RNA in situ); 2 more
- vig (vasa intronic gene): (embryonic stage 16, RNA in situ); (embryonic stage 14, RNA in situ); 2 more
- pnt (pointed): (embryonic stage 14, RNA in situ); (embryonic stage 15, RNA in situ); 2 more
- CG5033 (uncharacterized protein): (embryonic stage 14, RNA in situ); (embryonic stage 16, RNA in situ); 2 more
- bwa (brain washing): (embryonic stage 16, RNA in situ); (embryonic stage 13, RNA in situ); 2 more
- mRpS31 (mitochondrial ribosomal protein S31): (embryonic stage 16, RNA in situ); (embryonic stage 13, RNA in situ); 2 more

Identifier: FBbt:00005071
Synonyms: longitudinal visceral muscle fibers
Parent terms: is a visceral muscle fiber
